Organism: Gallus gallus
Source: Gene Ontology annotations
Aspect: biological process
Evidence codes: IEA electronic annotation

Genes annotated directly (3):
- RFX6 (regulatory factor X6): involved in, IEA
- ARX (aristaless related homeobox): involved in, IEA
- A0A8V0YYW8: involved in, IEA

Further genes annotated to more specific terms (1):
PAX6

GO term: pancreatic A cell differentiation
The process in which relatively unspecialized cells acquire specialized structural and functional features of a pancreatic A cell. A pancreatic A cell is a cell in the pancreas that secretes glucagon.
Identifier: GO:0003310
Synonyms: pancreatic alpha cell differentiation
Parent terms: is a enteroendocrine cell differentiation; part of endocrine pancreas development
Child terms with annotated genes: pancreatic A cell development (1)
